# Elongator holoenzyme complex (ELP)

Organism: Drosophila melanogaster
Source: FlyBase gene groups

Members (6):
- Elp5 (Elongator complex protein 5)
- Elp6 (Elongator complex protein 6)
- Elp4 (Elongator complex protein 4)
- Elp2 (Elongator complex protein 2)
- Elp3 (Elongator complex protein 3)
- Elp1 (Elongator complex protein 1)

Identifier: FBgg0001820
